Organism: Pseudomonas aeruginosa PAO1
Source: Gene Ontology annotations
Aspect: molecular function
Evidence codes: IBA biological aspect of ancestor; IEA electronic annotation

Genes annotated directly (1):
- glmS (glucosamine--fructose-6-phosphate aminotransferase): enables, IEA; IBA

Shown not to apply (1):
- PA3759 (aminotransferase): enables, IBA

GO term: L-glutamine:D-fructose-6-phosphate transaminase (isomerizing) activity
Catalysis of the reaction: D-fructose 6-phosphate + L-glutamine = D-glucosamine 6-phosphate + L-glutamate.
Identifier: GO:0004360
Synonyms: glucosamine-6-phosphate isomerase (glutamine-forming) activity; glutamine-fructose-6-phosphate transaminase (isomerizing) activity
Parent terms: is a amino acid transaminase activity
